Organism: Homo sapiens
Source: CellMarker 2.0
Tissue: Intestine
Condition: Colorectal Cancer

Marker genes (3):
- CCT6A (chaperonin containing TCP1 subunit 6A): experiment (PMID 34434188)
- CD8A (CD8 subunit alpha): experiment (PMID 31031003)
- TUBA1B (tubulin alpha 1b): experiment (PMID 34434188)

Cell type: CD8+ T cell, Intestine, Colorectal Cancer
Cell Ontology: CL:0000625
Papers: Proteogenomic Analysis of Human Colon Cancer Reveals New Therapeutic Opportunities. Cell 2019 (PMID 31031003) | Dynamic Network Biomarker of Pre-Exhausted CD8 + T Cells Contributed to T Cell Exhaustion in Colorectal Cancer. Frontiers in immunology 2021 (PMID 34434188)
